# NADPH binding

Organism: Caenorhabditis elegans
Source: Gene Ontology annotations
Aspect: molecular function
Evidence codes: IBA biological aspect of ancestor

Binding to the reduced form, NADPH, of nicotinamide-adenine dinucleotide phosphate, a coenzyme involved in many redox and biosynthetic reactions.

Genes annotated directly (2):
- F39B2.3 (15-oxoprostaglandin 13-reductase): enables, IBA
- qdpr-1 (Dihydropteridine reductase): enables, IBA

Identifier: GO:0070402
Synonyms: NADP (reduced) binding; reduced NADP binding; reduced nicotinamide adenine dinucleotide phosphate binding
Parent terms: is a anion binding; is a NADP binding
